Organism: Caenorhabditis elegans
Source: Alliance of Genome Resources disease annotations
Evidence codes: IEA electronic annotation

Associated genes (1):
- trxr-2 (putative glutathione reductase 2): implicated via orthology, IEA based on TXNRD2 (Hsa)

Disease: glucocorticoid deficiency 5
A familial glucocorticoid deficiency that has material basis in homozygous mutation in the TXNRD2 gene on chromosome 22q11.
Identifier: DOID:0061244
Synonyms: GCCD5; TXNRD2-related condition
Parent terms: is a autosomal recessive disease; is a familial glucocorticoid deficiency; is a Adrenal Insufficiency
